Set: inner SZ in inferolateral temporal cortex
Species: Homo sapiens
Database: Harmonizome dataset Allen Brain Atlas Prenatal Human Brain Tissue Gene Expression Profiles
Set type: tissue
Association: gene-tissue associations by differential expression of gene across tissues
Measurement: gene expression by microarray

High expression (429):
RALBP1, C1orf226, FAM120AOS, WNT3A, NOTCH1, SBK2, CPA3, KCNAB3, ZSCAN25, OR5T3, UNC5CL, SLC28A1, HGD, RCE1, SCRN1, EPHA2, FLJ42627, XIRP1, TEX101, INE1, SSX5, SPMIP9, NPC1L1, LINC02145, OTX1,
FMO1, LGALS4, SLC14A2, FAM53B, H3C13, KRTAP5-6, UBE2G2, C21orf58, GUCY1B2, ITPRIP, GPATCH2L, ARX, PIAS1, HEATR6, GATA5, MINDY1, TOB2P1, DDX27, CIZ1, NKX3-2, IDI2, CA12, PUS10, NUDT8, JUND,
PATL1, LINC01089, CORO1C, HELT, STARD6, OR5D16, RHBDD1, DMRTB1, ECHDC2, HDHD5-AS1, ARIH2OS, ANKRD40, RLN3, BSDC1, SDC4, TARP, NPAT, MYEOV, GAL3ST4, TEX35, ASB11, GMEB2, ZNF33A, WNK1, FHDC1,
GDF3, APOA5, VGLL4, H2AC1, DBF4B, LINC00896, EMSY, R3HDML, NNMT, CT55, TCF21, H3C1, SPATA46, PLAT, MMP19, TRIOBP, FNBP1, MS4A3, NRM, TERT, MNX1, SYNRG, MXI1, LOC341378, TTTY22,
LOC284912, OR2L8, ACVR2B, NHLH1, CNOT1, NME6, SERINC2, SORBS2, ADH4, SELPLG, GCC1, RASGRP1, AMBN, TULP3, IGDCC3, PPP2R1B, PRAG1, ROBO2, GRAP, CDHR1, ZSWIM3, BEST3, H2BC11, SLU7, FSCB,
PNRC1, AGO1, NYNRIN, PPP1R15A, VESTAR, NHLRC2, INCENP, KIAA0586, ELP2, ZNF627, NUCB1, GSTM5, GUCD1, CDC42EP3, NELFCD, MUSK, DCP1A, PLA2G3, SCARB2, PRDX1, GTF2IRD2P1, MTRFR, CHRDL1, KLHDC7B, GPR31,
OR2A14, KLC1, ITK, MESD, EGFR, PHACTR4, NCSTN, GAPT, NKAIN3, ANKHD1, EZR, H2AC12, H3C2, SULT1C4, ZNF646, LZTS2, GPR146, AOC4P, LOC79999, DDX55, PLA2G12B, GPR39, SRMS, PIWIL3, H2AC6,
SLC15A2, PRDM16-DT, DMRTA2, KLF17, ZNF234, DOCK8-AS1, ANKRD13C-DT, DDX20, PHF21B, MROH1, H2AC8, TMEM185B, TRIP10, NFYC, BMP7, ESR1, TMEM214, IPO9, MYPN, ITGA2B, IL5RA, EDRF1, ZNF384, HAUS5, TNK1,
DDAH2, NEDD4L, ZNF217, AQR, ZPBP2, FANCF, ACP3, PHF21A, KRTAP5-3, MIS18A, TP53INP1, H4C6, UHRF2, ZSCAN20, SUFU, SMARCC2, HOXD8, CCL19, GFRA3, PRDM10-DT, GSX2, QSER1, OR1D5, TXNIP, ZDHHC15,
IL10RB, KLF17P1, ABHD16A, SLC39A11, H2AC13, CECR2, SLC22A23, ABCB4, NOSTRIN, NPC1, TLCD5, TBL3, ZNF491, TMEM79, GORAB, MEX3A, SLC1A5, WNK2, DCLRE1C, RNF122, FBXL20, FBXL12, H2AC21, ADAMTS17, TNFRSF25,
CNTFR, ANO7, WFDC13, SIVA1, PENK, CALCOCO1, KRTAP25-1, CCDC59, MCM8, ARAP3, TEX9, RBMXL3, LOC439933, SFRP1, ATOSA, MDM2, WASHC5, TGFB1I1, BUD13, KLHL24, LOC730183, H2BC3, METTL22, TTF2, DGKK,
BMP1, RHPN1-AS1, SPATC1L, CRNKL1, H2AC15, KDM3B, C1orf56, PABIR3, SCML2, IGFBPL1, CPNE3, NUDT5, RBM41, KIAA1143, KCNN3, POU4F1, UNC5D, HASPIN, PALD1, PPP1R17, SOX11, IP6K2, H2AC7, PLAC1, WHR1B,
NHSL2, SKP2, HYI, PKD1L2, BAZ1A, FNDC3A, SEPTIN11, DET1, OR7E36P, CLDN25, TP53, SYNE2, H3C11, KCTD9, GPD1, ADAT3, CASC15, AXDND1, SCAF1, INO80C, SETBP1, CYP4F2, ZSCAN10, SLC9A4, DAPK3,
PALLD, H4C13, RNASEH2A, CYLC1, ZNF337, SEPSECS, VPS52, MOB3B, ATP6V1G3, TAS2R41, DEFB104A, USP3, MIR9-3HG, MBTPS1, GAPVD1, SUGP1, PRR11, CBX2, CORO2B, BBX, SVIL, CHAMP1, RFT1, ZFYVE26, TMEM158,
POU3F4, H2BC6, IPO5P1, CNGA3, MYLK3, ZNF93, CNN2, DOCK2, SYCE2, CD300E, GLI2, SLC44A2, ELP5, H3C10, H2AB1, NAB2, ZNF321P, H3C8, HES6, OR7E156P, QTRT2, ADM5, RDH16, CPSF1, COL6A3,
GADD45G, TRIM45, H2AC20, ZNF764, ZFPL1, ASH2L, CDCA8, H2BC9, HOMER3, LIAS, EFNB1, PIK3C2B, SELENBP1, MMP28, ATAD5, H4C14, DYTN, MOCOS, DEFA3, MFNG, JRK, MLLT3, CA3, ZNF184, SLCO4C1,
DNAAF8, KCNH8, MYB, ARHGAP19, H2BC5, PDGFD, LOC729088, POM121L1P, RNPEPL1, DCAF16, CLEC1B, SINHCAF, CHD7, UBE2CP4, SETD7, NFKB2, WDFY3, H2AC19, PC, CELSR1, CCS, CCDC15, ATPSCKMT, LRRC57, PHLPP1,
H2AC4, ZSWIM5, H1-6, ZBTB39

Low expression (473):
BOLA3, UQCRFS1, TRAF3, SLC25A41, PFKFB2, SLC25A33, NAP1L3, FBXL2, SEC61A2, DPCD, HLA-DRB1, ASAH1, LRRTM1, ANKRD46, HLA-DRB5, NT5DC3, GUCY1B1, ENPP5, TMEM126A, FADS3, NDUFA12, EIF3J, PERP, THOC7, YKT6,
PTPN3, MYO16, LGALS7B, MIPEP, IFT20, DIPK1A, RAB43, DYNLT3, SMTNL2, PAK6, HACD1, BEND6, RSPO2, PPCS, LGR4, CYB561, RASGEF1A, NFU1, RRAD, NAAA, DUSP23, PGAM5, ARMC9, CCN5, RRP12,
UCHL3, RFK, ZFP2, ATXN10, TUSC3, SNHG14, PKP4, SLIT3, HLF, PLPP4, BBOF1, EPHA1, JMJD7, LRRC56, RARB, SCD5, ARL3, IFT22, SYNJ1, CCDC148, WHR1, DYNLT2B, TPD52, PMS2P10, SPRR2G,
SHANK3, ICA1L, MTX2, NRSN2, CD83, SUCLA2, LOC649294, AARSD1, STX11, FNDC10, PDCD5, MRPL34, DUSP3, ETF1, BTBD8, RASGRP2, INHBE, WNT4, AMFR, RWDD4, CDC42BPB, TBCA, NAA20, LINGO2, NAP1L2,
HPCAL4, ATP5MK, NANS, KIFC3, METTL5, RNF175, SULT1A1, LONRF2, PPP1R1A, DKK2, ANKRD18A, ELMO3, GPR37, YARS1, DNAJB11, SRPRB, TEX2, NDUFAF4, MCRIP2, ARPC2, CLPTM1L, ABHD14A, COXFA4, ZNF473CR, NGB,
GRK6, AP5B1, NORAD, MRPS26, EHBP1L1, TGFA, ENSA, LIG4, LOC100287525, MCF2, ZC3H12B, SSU72P1, CYRIA, KLHL18, CGREF1, HPRT1, SMKR1, C9orf40, GALNT18, EML5, STRADB, STRAP, LOC729732, PPM1H, PCSK2,
BCAT1, STPG1, KCNMA1, MATCAP2, SURF4, FIBIN, MTHFD1L, SPAG1, CD163L1, SLC68A1, ZNG1A, GRM1, AP4S1, NDUFA5, AGPS, CNTN6, PITPNM1, TMEM61, RORC, STK16, LGI1, STS, CACNB2, TMEM117, ARLN,
ALAD, ODF2L, IMPDH1, CLEC2L, PANK3, INPP4A, PNCK, LMBR1, CACNG7, NGEF, RARS1, TLCD4, PCSK5, IL13RA2, NDFIP2, PCNX3, AK1, TADA2B, RAB6A, MORN2, PNO1, GPR162, R3HDM1, B3GNT4, MRPS25,
GBA1LP, UBE2E2, CNTNAP1, PCP4L1, PRCD, CETN4P, PCYOX1, DRC9, DRC11, SCN3B, LOC100130746, KLHL26, BLOC1S2, MIGA1, WTIP, RALA, CFAP36, FAXC, SOD2, TANGO2, SLC12A5, MCHR2, LOC100128775, LYSMD2, PRRT4,
MTFP1, DTNBP1, HK1, HTR1E, KLHL32, ZFAND2A, ENTPD7, MOCS2, ZNF672, PPM1M, LINC00937, FAM3C, LORICRIN, LRRC69, ATP2B3, ARMCX1, SCAI, C6orf58, LRRC73, CLEC4G, LGI4, FAM81A, PTPA, AHR, RIMBP3,
CCDC110, RIIAD1, XPNPEP1, RGS7, COX7A2, LGALSL, SLC25A14, PKIA, POLR3H, CALHM3, HIRA, DYNLL1, SMIM11, CARS2, LOC494141, INTS12, DEAF1, DOC2A, AHNAK2, MOK, FAAP20, GLRX2, MATK, CEP19, PTPRE,
ACSL1, MRPL20, HLA-DRB3, ZNF853, UBE2F, CRTAC1, AHRR, CLTC, LGMN, TM9SF2, LEFTY1, AIFM1, NT5E, KCNA4, OGDHL, TMEM50B, TMEM102, ACSL3, LYNX1, CIDEC, TDRD7, C6orf136, BMAL2, KIF17, GORASP1,
CCDC32, TBC1D12, GOT2, DPYSL2, RYR2, NDUFB1, WIF1, CHST8, GTF3A, PRR7, TMEM266, NDUFAB1, PPM1E, SLC7A14, ANKRD65, CALHM6, SLC67A1, SLC7A6, CFAP206, PIERCE1, LINC01140, MSL3B, CFAP61, PRXL2B, NLGN3,
BMS1P12, TBC1D3P5, HLA-DRB4, SNHG11, NPAS2, DNAI7, FAR2, SUMO3, SH3GLB1, MSANTD1, CDR2, DOCK9, SPIN3, UNC13C, PARM1, PDXP, CCDC181, SCO2, KIF9, TSPAN17, BTNL9, SNCA, CHRM3, TTC13, CCN3,
NME2P1, ENTREP2, PPM1N, ATG9B, SYBU, SMAP1, FRMPD4, NECAB2, AIG1, MAPDA, CCKBR, ZNF706, NAP1L6P, CCDC184, PDIA2, ATP1A1, RABL2B, RGS2, KAZALD1, GLYATL1P4, UCHL5, TMEM183A, LETM1, DGKH, SGSM1,
FERRY3, STK32C, DEMA1, VDAC1, CYCS, CACYBP, LOC441052, RAB39B, TRAPPC5, TMEM64, STXBP5, JAZF1, KRT86, CEP290, ANKRD52, PLEKHA6, PPM1J, ECHDC1, EXOC6, HECW2, FRRS1L, COMMD7, ARL16, GABBR2, USP11,
ST3GAL2, CIDECP1, SGPP1, NME2, SPACA1, RAP1GAP, TIMM23, LGI2, HAGHL, PHKG2, SRP19, SUSD4, HSPH1, DNAL1, SAMD3, CDC37L1, AP3S1, LOC100286895, SCP2, ABCA17P, RABEP1, CMAS, ABCG4, RFLNB, SLC8A3,
MAGEH1, FCHSD1, GABRG1, BBS12, SLC25A12, PROK2, PPP1R37, HSPA8, ECPAS, SYT12, NGRN, PPFIA3, TMEM170B, TCEAL4, LY6E, PPA2, NEURL1, KCNJ16, RESP18, SLC44A5, PHLDA3, EPRS1, CETN1, PABPC1L2B, CLCN3,
CYP4X1, CHL1, SYT3, CAMK2B, TPST1, DMAC1, ANKRD30BL, FAM241A, RNF145, PDXDC1, RAB11A, POLE4, HSBP1L1, ANKRD45, PHF1, EFR3A, PHF24, GPRASP1, SHOC2, ATP5IF1, NQO2, ZFYVE28, EPS15
